# HS6ST2-AS1

Organism: Homo sapiens
Source: Enrichr library lncHUB lncRNA Co-Expression
Set type: genes whose expression correlates most with the named gene across public RNA-seq samples
Resource: https://amp.pharm.mssm.edu/lnchub/

Genes (100):
OTULIN, HTR3A, LTA, POU2AF1, MS4A1, HCLS1, TMED8, OR8D4, CNR2, IL40, LTB, CD86, RGS13, SERPINA9, CD19, PTPN18, RNGTT, LIPI, IFNW1, DOK3, CD79A, CD83, NCF1, GPR18, CD53,
LIMD2, CD180, POU2AF2, GGA2, RMI2, BPNT1, TAS2R30, VPREB3, ZPBP2, SCIMP, GPR82, IL21R, HLA-DRA, CCDC54, ZC3H12D, SH2B2, PIK3CG, BACH2, SLAMF6, CXCR5, BTK, PAX5, IFNA17, FCMR, CD27,
IL4R, DTX1, IFNA21, PTPRCAP, TMEM131L, KLHL6, MEF2B, RFTN1, STK17A, BFSP2, KBTBD8, FCER2, LAT2, AIM2, SP140, ANKRD30BL, BTNL2, SPMIP7, IRAG2, CORO1A, CLEC17A, BORCS8-MEF2B, SPATC1, FCRL3, CD22,
OR13A1, EML6, DEF8, DCK, TLR9, MCOLN2, POU5F2, LINC02218, XKR3, HMCES, GCSAM, BLK, SIT1, SASH3, CD72, HLA-DOB, SWAP70, CYB561A3, TLR10, NLRP4, CD79B, WAS, PCDH10, ZNF705EP, HVCN1
